Compound: IL-4
Species: Homo sapiens
Database: DGIdb

Targets (7):
- MATK (megakaryocyte-associated tyrosine kinase): NCI
- TLR3 (toll like receptor 3): NCI
- BAX (BCL2 associated X, apoptosis regulator): NCI
- NOP2 (NOP2 nucleolar protein): NCI
- PTPN6 (protein tyrosine phosphatase non-receptor type 6): NCI
- PIK3CG (phosphatidylinositol-4,5-bisphosphate 3-kinase catalytic subunit gamma): NCI
- CDKN2D (cyclin dependent kinase inhibitor 2D): NCI
